regulation of calcium-mediated signaling
Bos taurus, Gene Ontology annotations

Any process that modulates the frequency, rate or extent of calcium-mediated signaling, the process in which a cell uses calcium ions to convert an extracellular signal into a response.

Identifier: GO:0050848
Synonyms: regulation of calcium-mediated signalling
Parent terms: is a regulation of intracellular signal transduction
Regulates: regulates calcium-mediated signaling
Child terms with annotated genes: negative regulation of calcium-mediated signaling (12); positive regulation of calcium-mediated signaling (21); regulation of calcineurin-mediated signaling (17); regulation of CAMKK-AMPK signaling cascade (3)
Aspect: biological process
Evidence codes: IBA biological aspect of ancestor; IEA electronic annotation; ISS sequence or structural similarity

Genes annotated directly (5):
- BST1 (bone marrow stromal cell antigen 1): involved in, IEA
- CMKLR1 (chemerin chemokine-like receptor 1): involved in, ISS; IBA; IEA
- RGN (regucalcin): involved in, ISS; IBA
- SELENOK (selenoprotein K): involved in, IBA; IEA
- TMBIM4 (transmembrane BAX inhibitor motif containing 4): involved in, IEA

Further genes annotated to more specific terms (35):
PRNP, RAMP3, PDGFRB, EFHB, CHP1, LMCD1, NEUROD2, TREM2, PTPRC, CCL3, CHP2, GSK3B, RCAN1, EDN2, C28H10orf71, MYOZ2, SLC24A4, LRRK2, ATP2B4, HTT, PCP4, EDN1, SLA2, HOMER3, P2RX4,
SLC9A1, PTBP1, GRM5, NMUR1, CIB1, DYRK2, ACTN3, IGF1, FHL2, A0AAA9S9T4
